negative regulation of acute inflammatory response to non-antigenic stimulus
Mus musculus, Gene Ontology annotations

Any process that stops, prevents, or reduces the frequency, rate, or extent of an acute inflammatory response to a non-antigenic stimulus.

Identifier: GO:0002878
Synonyms: down regulation of acute inflammatory response to non-antigenic stimulus; down-regulation of acute inflammatory response to non-antigenic stimulus; downregulation of acute inflammatory response to non-antigenic stimulus
Parent terms: is a negative regulation of acute inflammatory response; is a regulation of acute inflammatory response to non-antigenic stimulus
Regulates: negatively regulates acute inflammatory response to non-antigenic stimulus
Aspect: biological process
Evidence codes: ISO sequence orthology

Genes annotated directly (1):
- Adcyap1 (adenylate cyclase activating polypeptide 1): involved in, ISO
